Impaired ocular adduction
Homo sapiens, Human Phenotype Ontology gene annotations

Reduced ability to move the eye in the direction of the nose.

Identifier: HP:0000542
Parent terms: is a Abnormality of eye movement

Genes with this phenotype in their diseases (9):
- CHN1 (chimerin 1): Duane retraction syndrome (ORPHA:233, frequent)
- COL25A1 (collagen type XXV alpha 1 chain): Congenital fibrosis of extraocular muscles (ORPHA:45358, very frequent)
- KIF21A (kinesin family member 21A): Congenital fibrosis of extraocular muscles (ORPHA:45358, very frequent)
- MAFB (MAF bZIP transcription factor B): Duane retraction syndrome (ORPHA:233, frequent); Duane retraction syndrome 3 with or without deafness (OMIM:617041)
- PHOX2A (paired like homeobox 2A): Congenital fibrosis of extraocular muscles (ORPHA:45358, very frequent)
- SALL4 (spalt like transcription factor 4): Duane retraction syndrome (ORPHA:233, frequent); Duane-radial ray syndrome (OMIM:607323)
- TUBA1A (tubulin alpha 1a): Congenital fibrosis of extraocular muscles (ORPHA:45358, very frequent)
- TUBB2B (tubulin beta 2B class IIb): Congenital fibrosis of extraocular muscles (ORPHA:45358, very frequent)
- TUBB3 (tubulin beta 3 class III): Congenital fibrosis of extraocular muscles (ORPHA:45358, very frequent)
